Gene set: Retinitis Pigmentosa
Species: Homo sapiens
Database: Harmonizome dataset DisGeNET Gene-Disease Associations
Description: A retinal degeneration characterized by the gradual deterioration of the photoreceptors or the retinal pigment epithelium of the retina leading to progressive sight loss. (Human Disease Ontology, DOID_10584)
Link: https://www.disgenet.org/browser/0/1/0/C1419614
Set type: disease
Association: gene-disease associations curated from genetic association studies
Measurement: genetic association by data aggregation from genome-wide association and other genetic association studies

Genes (568):
RGR, PAX8, TULP1, FASTKD2, ERBB2, MEIS2, CENPK, PROS1, BBS7, MT-ND4, KIF17, ARR3, PDE6B, BRS3, NDUFA12, PDHA1, RRH, RIMS1, RP1L1, CXCR6, PCDH15, SDHAF1, LTB, CFD, CYCS,
AHR, IL2RA, COL2A1, DGKE, ACTB, INVS, PHF3, TMED3, PRCD, PROM1, SCN1A, SLC24A1, OTC, WDPCP, PRRT2, SIGMAR1, NSMCE3, MPP4, RPE65, CD44, HTRA1, COX7B, GRM5, AHI1, PHYH,
CCDC66, FLVCR1, REEP6, SPATA7, C3, ABO, LPAR2, SFRP5, EFTUD2, LPCAT1, MAK, ALDH18A1, ARC, ARL2, RNF19A, NDUFS3, MT-ATP6, RASA1, NPTX2, PDE6A, LZTFL1, GNAT1, SLC7A14, TST, PKNOX1,
SH3BP4, POLG, TTLL5, ADH7, WDR17, NCAPG2, SGSH, SOD1, PIM1, PGK1, FGF18, RRM2B, IRX5, SLC6A6, CD74, PCARE, NOC2L, TACO1, CRB2, RNASEH1, CRX, HEPH, BBS10, COX10, SDHB,
G6PD, CYLD, TUB, FADS1, PEX1, BBS1, MT-ND2, RPGR, PET100, ARL13B, BBIP1, IL1B, SLC2A1, MMP9, RAC1, TNMD, CRB1, CCL2, NPHP3, LPIN1, RD3, OTX2, HSPA4, CLRN1, HSD17B6,
C5AR2, SIRT1, LCA5, NDUFS8, RCBTB1, ELOVL4, PDAP1, NDUFA13, ADIPOR1, SLC19A1, IFNG, HESX1, OPN4, FANCF, MYO7A, PITPNM3, NPHP1, PLIN2, MDH1, COX15, GJB2, DCUN1D1, MYC, NIPAL1, PEX2,
ERCC6, SDHD, CCZ1B, PAFAH1B1, CP, OAT, PRPF3, AMACR, HSP90AA1, CNOT3, CXCL8, TTPA, SCN3A, MT-ND6, PRPF8, VCP, ARPP21, RBP4, S100A6, PLLP, SFTPD, FSCN2, EPO, MAPRE3, IFT140,
HADH, RPS6, CHM, DHDDS, PLEKHM1, NGLY1, TIMP2, GRM1, RAB8A, USH2A, PRPH, NXNL1, CYBB, HK1, MT-CYB, IFT43, PGF, SDCCAG8, CNGB1, SETD2, COL18A1, AGTPBP1, CTNS, IDH3B, ROM1,
PRDX1, COG4, NDUFS4, ZDHHC24, SOS1, CLN3, CEP78, IDH3A, THBS2, FTO, SLC19A2, SOX2, NR2E3, ALDH7A1, CACNA1F, PDC, ZNF408, ARHGAP26, MSR1, LIPT1, CRYAB, ADGRV1, IL10, CDHR1, POMT1,
TRIM32, BBS4, ACKR3, NFE2L2, GRB10, DYSF, CLTA, GRK7, CCN1, KLHL7, ING1, SAMD11, SSTR4, TBX20, CENPV, TWIST2, COXFA4, APOE, PLXNA2, ARMS2, MMACHC, HIF1A, ARL6, MSTO1, CTNNB1,
SLC2A4RG, NPHP4, KRTCAP3, NYX, MAP1A, PLAG1, NDUFA2, TNFSF15, PSAT1, STATH, HADHA, PHYHIP, ARL3, POMT2, YWHAE, KIZ, HMOX1, NAGLU, LIN28B, IDH2, STC1, INS, KLF15, NEK2, RPS6KB1,
ZNF513, C1QTNF5, ATF6, RLBP1, PRPF31, COX20, IFT88, ADRA2B, MT-ND1, HK2, CRLF1, SNAP29, ZNF132, CEP290, CC2D2A, KIDINS220, NDUFAF5, BMP4, EIF2AK3, NGB, SYNJ1, COL11A1, BRAP, BBS9, MVK,
HKDC1, DNMT3A, HGSNAT, MFSD8, ITGA4, ARSI, NDUFA10, PDZD7, RHO, TRIM37, CFAP410, GDF2, ELOVL5, KL, TIMP1, IFT172, CYGB, NRG4, DCX, IQCB1, RPE, EDNRA, ISG20, PPIH, ATP1A2,
NDUFV1, SCAPER, METTL9, FASN, NPEPPS, PEX5, GMPPB, TTC8, ZFYVE26, PDGFRB, TSC1, TULP2, NDUFAF6, NGF, ARHGEF2, NT5C2, AKT3, WHRN, COX8A, PLAT, PRNP, ST8SIA4, NDUFS1, COX6B1, DMD,
EDN1, PLAU, SFRP2, SMC3, GDNF, DNAJC17, POLDIP2, SLC19A3, CROCC, SDHA, PRPF6, ABHD12, GARIN4, CNGB3, ZFP36, ALG12, UNC119, INSR, TRNT1, TWNK, CACNA1S, GRAP2, SAMD7, ERCC3, MTFMT,
CFAP418, UBAP1L, RASGRF1, MBTPS2, MT-ND3, WFS1, PNPLA2, AIFM1, SNCA, PMM2, USP11, ETV5, ECHS1, BSG, MERTK, MKKS, IGF1, FGF5, WDR19, ALMS1, BBS12, CYP4V2, TENT5A, RDH12, PRKCG,
TNF, MFRP, HADHB, OFD1, KIF7, FKRP, NRL, C5AR1, NDUFS2, AIPL1, TP53, AHSA1, ARL2BP, GRIN2B, C1QBP, IMPA1, CNGA1, ADRA1A, ABCC6, KIAA1549, MT2A, COX14, IL1A, COA8, FBN2,
KNTC1, RBP1, LAMP1, FOXRED1, ERN1, DYNLT3, RCVRN, BBS5, RP1, CDH23, SNRNP200, CRBN, IFT27, TSPAN7, SOD3, PANK2, TIMP3, RCC1, ATXN2, DNER, APOB, AR, HGF, GSN, SURF1,
RCC1L, AGBL5, VSX2, CX3CL1, EYS, RP2, KLK3, CACNA1A, AIMP2, CAV1, IL6, PRPH2, SCO1, ABCA4, FOXI2, PDE6G, RET, SCGB1D4, PNPLA6, FAM161A, GRK1, LRAT, BBS2, POLR3A, SMAP1,
AIRE, ATXN7, SMAD4, TUT1, SEC14L1, TGFB1, CANX, HCCS, ACE, TOPORS, RDH11, PRPF4, ARRB2, GUCA1B, GUCY2D, DHX38, CERKL, EGF, BCL2, GLO1, SNRPB, ARHGEF18, ACOX1, CA4, LARGE1,
MAPK14, RPGRIP1, SAG, JAG1, SEMA4A, RBP3, CNTF, AMFR, EXOSC2, GK, CWC27, CEP250, GUCA1A, PTEN, SLC37A3, SMC1A, NDUFAF2, NDUFA9, FN1, NAALADL1, MAPK1, CLU, NDUFS7, ERCC8, TMEM14B,
POMGNT1, JAKMIP1, PRTFDC1, ERG, MKS1, SERPINF1, LGSN, BEST1, RDH5, CRK, GPR42, RP9, USP9X, TMPRSS2, DUSP6, SLU7, ATN1, REG3A, GNPTG, NDUFV2, POC5, LSM2, CFP, MYO1D, IMPDH1,
USH1C, GSS, FGF2, DHX16, ELOVL6, HDAC4, BCS1L, PMPCA, MT-ND5, PTPRC, FRZB, COQ8B, ALDH3A2, E2F1, NDUFB11, IMPG2, FGFR2, MMP2
